Organism: Mus musculus (genes given as human orthologs)
Source: Harmonizome dataset MPO Gene-Phenotype Associations
Set type: phenotype
Association: gene-phenotype associations from phenotyping studies of knockout mice
Measurement: association by various assays depending on phenotype

Genes (23):
- ABI1 (abl interactor 1)
- BRCA1 (BRCA1 DNA repair associated)
- COL4A1 (collagen type IV alpha 1 chain)
- CTDNEP1 (CTD nuclear envelope phosphatase 1)
- DAD1 (defender against cell death 1)
- DAG1 (dystroglycan 1)
- DHX9 (DExH-box helicase 9)
- FKTN (fukutin)
- HNF1B (HNF1 homeobox B)
- HTT (huntingtin)
- LAMA1 (laminin subunit alpha 1)
- LAMB1 (laminin subunit beta 1)
- MESD (mesoderm development LRP chaperone)
- PLOD3 (procollagen-lysine,2-oxoglutarate 5-dioxygenase 3)
- POFUT2 (protein O-fucosyltransferase 2)
- POMT1 (protein O-mannosyltransferase 1)
- POMT2 (protein O-mannosyltransferase 2)
- SLC31A1 (solute carrier family 31 member 1)
- SMAD4 (SMAD family member 4)
- TBXT (T-box transcription factor T)
- TFAP2C (transcription factor AP-2 gamma)
- TSG101 (tumor susceptibility 101)
- UGCG (UDP-glucose ceramide glucosyltransferase)

Gene list: abnormal parietal endoderm morphology
any structural anomaly of the primitive endoderm-derived tissue that lines the luminal surface of the mural trophectoderm (Mammalian Phenotype Ontology, MP_0011187)
Link: http://www.informatics.jax.org/searches/Phat.cgi?id=MP:0011187
